GO term: ionotropic glutamate receptor binding
Species: Drosophila melanogaster
Database: Gene Ontology annotations
Description: Binding to an ionotropic glutamate receptor. Ionotropic glutamate receptors bind glutamate and exert an effect through the regulation of ion channels.
Identifier: GO:0035255
Parent terms: is a glutamate receptor binding
Aspect: molecular function
Evidence codes: IBA biological aspect of ancestor

Genes annotated directly (1):
- Prosap (prosap): enables, IBA
